Organism: Schizosaccharomyces pombe
Source: Gene Ontology annotations
Aspect: cellular component
Evidence codes: IBA biological aspect of ancestor; IEA electronic annotation

Genes annotated directly (1):
- mto1 (gamma tubulin complex linker Mto1): is active in, IBA | located in, IEA

Genes annotated directly: is active in, IBA (10):
cdc13 cig1 cig2 crs1 klp2 mal3 peg1 pkl1 rem1 wdr8

Genes annotated directly: located in, IEA (5):
- alp4 (gamma tubulin complex GCP2 subunit Alp4)
- alp6 (gamma tubulin complex GCP3 subunit Alp6)
- pcp1 (gamma tubulin complex linker, pericentrin/kendrin Pcp1)
- alp16 (gamma tubulin complex GCP6 subunit Alp16)
- mto2 (gamma tubulin complex linker Mto2)

Further genes annotated to more specific terms (170):
abp2, alp14, alp7, alx1, apl1, apm1, apm3, apm4, arz1, ase1, asi1, ask1, bet4, bqt1, bqt2, brr6, bub1, byr4, cam1, cdc11, cdc14, cdc16, cdc2, cdc31, cdc7,
cdr2, cfh1, chp1, cka1, ckb1, clp1, clr4, csc1, csc2, csc3, csc4, csi1, csi2, cut1, cut11, cut12, cut20, cut23, cut7, cyp3, dad1, dad2, dam1, dbl1, dbl2,
dbl5, dfp1, dhc1, dic1, dis1, dlc1, dlc2, dli1, dma1, dms1, dsk1, ers1, fin1, fta6, fta7, gef2, gfh1, git1, gpa2, gtb1, hhp1, hhp2, hus1, ima1, irs4,
klp5, klp6, klp8, klp9, kms1, kms2, lem2, lsb5, ltc2, mad1, mad2, mat1-Mc, mcp6, mde4, meu14, mis20, mlh1, mob1, mod21, msd1, mub1, mug27, mug30, mug62, mug93,
myp2, mzt1, nak1, nsk1, ntr1, nuf2, nup85, orc2, paa1, pab1, pac2, par1, pdk1, pex8, plo1, pmk1, pmo25, pmt3, ppa3, ppc89, ppk15, ppk9, psl1, rad16, rad24,
rad4, rap1, rhp7, rik1, rng2, rrp12, rsp1, sad1, sec2, set9, sfi1, shf1, sid1, sid2, sid4, slp1, slx8, smc5, snu23, sog2, spc24, spc34, spg1, spk1, spo13,
spo15, spo2, spo7, SPOM_SPAC11D3.16C, SPOM_SPAC1687.14C, SPOM_SPBC1604.16C, SPOM_SPBC1685.04, SPOM_SPBC28E12.02, sqs2, ssm4, ssp2, swi1, tas3, taz1, tcb2, urk1, wdr44, wee1, ypt2, ypt3

GO term: microtubule organizing center
An intracellular structure that can catalyze gamma-tubulin-dependent microtubule nucleation and that can anchor microtubules by interacting with their minus ends, plus ends or sides.
Identifier: GO:0005815
Synonyms: microtubule organising centre; MTOC
Parent terms: is a cellular anatomical structure; part of microtubule cytoskeleton
Child terms with annotated genes: equatorial microtubule organizing center (12); gamma-tubulin complex (8); centriole (1); spindle pole body (181); interphase microtubule organizing center (8)
